Organism: Homo sapiens
Source: DSigDB
Evidence: PubChem bioassay activity

Targets (1):
- EHMT2 (euchromatic histone lysine methyltransferase 2): Potency 18.8876 uM

Compound: 4-Methylpyrazole
